# Zfp334 (zinc finger protein 334)

Organism: Mus musculus
Source: DoRothEA, low-confidence levels D and E
Confidence scale: A (highest, curated) to E (lowest, predicted from motifs or co-expression)

Confidence E, positive mode of regulation (203):
Zmat1, Usp40, Dynlrb2, Trim17, Mroh7, Fam90a1b, Dnmt3c, Adamts13, Pigb, Nek11, Tmem144, Zkscan7, Mst1, Wdr17, Ctps2, Mtrf1, Efcab6, Vwa3b, Scrn2, Zfy1, Zfp457, Ptgr2, Slc25a45, Mks1, Morn1,
Uba7, Zfp462, Sirt3, Armcx4, Klhl3, Dus4l, Dlec1, Gabpb2, Hps4, Tctn1, Metap1d, Sult3a1, Gramd1c, Iqcc, Mdh1b, Ccdc170, Acp6, Pla2g6, Spag8, Lyplal1, Gsto2, Cc2d2a, Stkld1, Pcyox1l, Rnf207,
Cfap68, Acad12, Intu, Zfp827, Rbm45, Recql5, Ghdc, Bphl, Ephx2, Itfg2, Inha, Zfy2, Kif12, Ccdc159, Spef2, Cecr2, Ric3, Lrrn2, Asic1, Bex6, Slx4ip, Gsap, Ccdc152, Wbp2nl, Iffo1,
Slc34a3, Thbs3, Haao, Dnmt3b, Osgepl1, Fam47e, Ces4a, Fer1l5, Garnl3, Mycbpap, Nphp1, Numa1, Osgep, Hexim2, Tdrp, Hemk1, Accs, Tctn2, Klhdc1, Smim10l2a, Slitrk5, Myo15a, Cfap43, Khdc1c, Ankrd24,
Pcdha9, Smo, Dzank1, Pxdc1, Lmf1, Mns1, Pde6b, Nhlrc3, Cfap70, Khdc1a, Dmxl2, C2cd5, Nipsnap1, Proca1, Sult5a1, Qprt, Ermardl2, Gprasp2, Srgap3, Kcmf1, Rabl2, Ninl, Zc2hc1a, Acad10, Akap3,
Khdc1b, Ccdc191, L3mbtl1, Ribc1, Ap1g2, Arhgap19, Mapk10, Lmln, Galt, Rad54b, Ilrun, Pjvk, Rnf170, Bex4, Fam90a1a, Neil1, Amt, Pon3, Ermard, Zfp839, Tarbp1, Ttc34, Lrrc37a, Samd9l, Ppip5k2,
Irak1bp1, Zmynd12, Efhc1, Cxxc4, Mterf2, Slc27a1, Stpg3, 2610028H24Rik, Tex9, Hhat, Zfp953, Sult3a2, Agbl2, Clhc1, Ccdc14, Eef2kmt, Zfp523, Oma1, Zfp595, Zfp518a, Cyp39a1, Ccdc74a, Zfp738, Slc25a14, Cbr4,
Fam111a, Nudt7, Naalad2, Hfe, 5730455P16Rik, Tk2, Herc6, Lyrm9, Dmap1, Plag1, Ndufaf6, Clybl, Dnah6, Zfp385c, Cul7, Dnali1, Hmgn3, Atp6ap1l, Pcsk4, Srcin1, Lrrcc1, Ift80, Kmt5c, Trim45, Phykpl,
Itga2b, Tekt2, Nudt6
